uhrf1
Homo sapiens, Harmonizome dataset GeneRIF Biological Term Annotations

ubiquitin-like with PHD and ring finger domains 1. This gene encodes a member of a subfamily of RING-finger type E3 ubiquitin ligases. The protein binds to specific DNA sequences, and recruits a histone deacetylase to regulate gene expression. Its expression peaks at late G1 phase and continues during G2 and M phases of the cell cycle. It plays a major role in the G1/S transition by regulating topoisomerase IIalpha and retinoblastoma gene expression, and functions in the p53-dependent DNA damage checkpoint. It is regarded as a hub protein for the integration of epigenetic information. This gene is up-regulated in various cancers, and it is therefore considered to be a therapeutic target. Multiple transcript variants encoding different isoforms have been found for this gene. A related pseudogene exists on chromosome 12. [provided by RefSeq, Feb 2014] (NCBI Entrez Gene Database, 29128)

Set type: biological term
Association: gene-biological term associations from literature-supported statements describing functions of genes
Measurement: association by literature curation

Genes (17):
NRIP1 CD47 PDE1A USP7 KAT5 DNMT1 UQCC1 H3C14 BRCA1 UHRF2 PPARG CDKN2A ABCB1 PML UHRF1 MPG TP53
